# NCIH2196 LUNG

Organism: Homo sapiens
Source: Enrichr library Cancer Cell Line Encyclopedia
Set type: genes highly expressed in a cancer cell line relative to other lines
Resource: https://portals.broadinstitute.org/ccle/home

Genes (274):
C10orf95, DLGAP2, NR0B2, IFT80, CPNE4, CDH26, TCERG1L, MIR646HG, RASD1, PCDHB3, FOXJ1, NSG2, CHD5, LOC729296, SERGEF, RIBC2, LOC255167, KCNK3, ADAMTSL2, JAM3, NDUFB4, TRPM8, CYP4B1, CA10, ZNF396,
ADGRB1, CRTAC1, OBP2B, TCEAL2, KLK11, TFCP2L1, ADCYAP1, AKT2, STAG3, MAPK8IP1, SCD5, RMST, DAPL1, PLA2G3, RNF183, TPPP, SCN2A, DIRAS2, AMH, LMO3, CHRNA9, CHGB, AGT, LOC389023, MTMR7,
GPC3, TRAV40, CDH22, UNC80, GGT7, RETNLB, ST8SIA5, CNGA4, CCDC89, MUCL1, INTS4P1, APOD, PLIN5, IQCN, MT3, FAM131A, MYT1L, TPH1, PLCD4, RIMKLA, KCNJ6, POPDC1-AS1, CXCL14, MIR497HG, NGFR,
DTNA, PCDHB7, PLIN4, CNTNAP5, SPPL2B, SLC24A3, LY6H, LOC146336, IGSF21, MEIOC, EDN2, PFKFB2, GABRD, PGBD5, HPN, STXBP5L, CACNA1I, SLC22A17, KCNH7, ASCL1, ELAPOR1, SEZ6L, NPTX1, DPP10, CDON,
KCNJ11, PDK4, KCNK10, HIF3A, ST18, ZBTB8B, LHFPL5, HOXD10, SOX9-AS1, CAMK2N2, RELN, DMPK, CCDC14, KRT83, SCN1B, SLC14A1, TM7SF3, ZDHHC15, PGF, DOCK3, DOK6, LOC388780, SUGT1P1, CAMK2B, LIFR,
BRINP1, FBLN7, XKR4, HDHD5-AS1, OR51E2, GDE1, DMRT2, FBXO44, PCSK1N, SPIDR, NPM2, DPY19L2, CNFN, SPARCL1, OPRK1, SYT4, MGC2889, KCNE4, NKAIN2, LOC100506289, NRSN1, LDB3, MYRIP, COLCA1, PCSK2,
SIX2, KLF3-AS1, DLGAP1, KLHDC7A, DBH-AS1, PCP4, LOC100507353, VPS52, NRTN, LINC00242, KIF1A, ENHO, SLC6A3, NTRK1, SEC22A, CALCB, CACNA1A, MS4A8, CBFA2T2, MELTF-AS1, CRACDL, MAN1C1, SCN3A, LOC100506480, BRICD5,
LOC145837, ACYP1, MIRLET7BHG, IGSF5, FAM3B, EPOR, CA4, GAD2, SEZ6, SCNN1G, LIN7B, RAX, CCDC40, CFAP74, WIF1, JAKMIP1, ABHD8, KCNMB2, GRIA2, GRM8, NEB, SHISA8, NOTUM, FXYD6, ERICH5,
SLC4A8, SLC4A4, NKX2-1, TIGD3, RAD9B, C16orf89, TTTY15, GRIN2C, KRABD1-AS1, FGF14, FAM171A2, OLIG1, SVOP, CALCA, LOC441204, MRTFB, EYA4, BRME1, TAS1R1, LOC100506798, IP6K3, TMEM145, CCR8, NELL1, ADCY2,
LGI2, SLC12A5, CFAP91, KRTAP1-3, PODXL2, CHRM4, SMOC1, HES6, ZNF713, SFTA3, LOC100506995, LOC90246, KCNC1, DNALI1, DLL1, TMEM132D, LRCH3, TMEM52, EPHA7, ZMAT4, GRP, FRMPD1, LOC100128126, LOC441869, PCDHGB6,
CSRNP3, MMP24, PCSK1, KIAA2013, EXTL3, ESRRG, TYMSOS, LOC401022, TMEM61, RTBDN, LAIR2, LINC00574, GNA14, NGB, NOL4, ACTL6B, TMEM270, CXCL17, NDST4, AK9, TSHZ2, SCG2, ASTN2, SV2B
